GO term: positive regulation of protein localization to membrane
Species: Drosophila melanogaster
Database: Gene Ontology annotations
Description: Any process that activates or increases the frequency, rate or extent of protein localization to membrane.
Identifier: GO:1905477
Synonyms: positive regulation of protein localisation in membrane; positive regulation of protein localization in membrane; up regulation of protein localisation in membrane; up regulation of protein localization in membrane; up regulation of protein localization to membrane; up-regulation of protein localisation in membrane
Parent terms: is a positive regulation of cellular process; is a positive regulation of protein localization; is a regulation of protein localization to membrane
Regulates: positively regulates protein localization to membrane
Child terms with annotated genes: positive regulation of protein localization to plasma membrane (7)
Aspect: biological process
Evidence codes: IMP mutant phenotype

Genes annotated directly (2):
- apn (apnoia): involved in, IMP (has input crb) PMID:30645584
- Akap200 (A kinase anchor protein 200): involved in, IMP (has input Pka-R2; has input Pka-C1) PMID:29444420

Further genes annotated to more specific terms (7):
Klp61F, Crag, Rab11, smo, Stacl, Herc4, Sumo
